Organism: Homo sapiens
Source: Harmonizome dataset HMDB Metabolites of Enzymes
Set type: metabolite
Association: protein-metabolite associations by manual literature curation
Measurement: association by literature curation

Genes (34):
- APOA1 (apolipoprotein A1)
- APOA4 (apolipoprotein A4)
- APOA5 (apolipoprotein A5)
- APOB (apolipoprotein B)
- APOC3 (apolipoprotein C3)
- APOE (apolipoprotein E)
- CD36 (CD36 molecule (CD36 blood group))
- CEL (carboxyl ester lipase)
- CES1 (carboxylesterase 1)
- CETP (cholesteryl ester transfer protein)
- CPT1A (carnitine palmitoyltransferase 1A)
- CPT1B (carnitine palmitoyltransferase 1B)
- CPT2 (carnitine palmitoyltransferase 2)
- DGAT1 (diacylglycerol O-acyltransferase 1)
- DGAT2 (diacylglycerol O-acyltransferase 2)
- LIPA (lipase A, lysosomal acid type)
- LIPC (lipase C, hepatic type)
- LIPE (lipase E, hormone sensitive type)
- LIPF (lipase F, gastric type)
- LIPG (lipase G, endothelial type)
- LPL (lipoprotein lipase)
- MGLL (monoglyceride lipase)
- MOGAT1 (monoacylglycerol O-acyltransferase 1)
- MOGAT2 (monoacylglycerol O-acyltransferase 2)
- MOGAT3 (monoacylglycerol O-acyltransferase 3)
- MTTP (microsomal triglyceride transfer protein)
- P4HB (prolyl 4-hydroxylase subunit beta)
- PLB1 (phospholipase B1)
- PNLIP (pancreatic lipase)
- PNLIPRP1 (pancreatic lipase related protein 1)
- PNLIPRP2 (pancreatic lipase related protein 2 (gene/pseudogene))
- PNPLA3 (patatin like domain 3, 1-acylglycerol-3-phosphate O-acyltransferase)
- PNPLA4 (patatin like domain 4, phospholipase and triacylglycerol lipase)
- SLC27A1 (solute carrier family 27 member 1)

Gene list: TG(18:0/18:3(9Z,12Z,15Z)/22:5(4Z,7Z,10Z,13Z,16Z))
Link: http://www.hmdb.ca/metabolites/HMDB45308
